# DG(18:1(9Z)/24:1(15Z)/0:0)

Organism: Homo sapiens
Source: Harmonizome dataset HMDB Metabolites of Enzymes
Set type: metabolite
Association: protein-metabolite associations by manual literature curation
Measurement: association by literature curation

Genes (120):
AGK AKAP13 ARAF ARHGAP29 ARHGAP45 ARHGEF2 ARHGEF28 AWAT1 AWAT2 BRAF CDC42BPA CDC42BPB CDC42BPG CDIPT CDS1 CDS2 CEL CHN1 CHN2 CHPT1 CIT DAGLA DAGLB DEF8 DGAT1
DGAT2 DGAT2L6 DGKA DGKB DGKD DGKE DGKG DGKH DGKI DGKK DGKQ DGKZ GAL3ST1 GMIP KSR1 KSR2 LIPC LIPE LIPF LIPG LPL MOGAT1 MOGAT2 MOGAT3 MYO9A
MYO9B PCYT1A PDZD8 PGS1 PITPNM1 PLCB1 PLCB2 PLCB3 PLCB4 PLCD1 PLCD3 PLCD4 PLCE1 PLCG1 PLCG2 PLCH1 PLCH2 PLCZ1 PLEKHM1 PLEKHM1P1 PLEKHM3 PLPP1 PLPP2 PLPP3 PNLIP
PNLIPRP1 PNLIPRP2 PNLIPRP3 PNPLA2 PNPLA3 PNPLA4 PRKCA PRKCB PRKCD PRKCE PRKCG PRKCH PRKCI PRKCQ PRKCZ PRKD1 PRKD2 PRKD3 RACGAP1 RAF1 RAPGEF2 RASGRP1 RASGRP2 RASGRP3 RASGRP4
RASSF1 RASSF5 ROCK1 ROCK2 SGMS1 SGMS2 SNTG1 STAC STAC2 STAC3 TNS2 TRPC3 TRPC6 TRPC7 UNC13A UNC13B UNC13C VAV1 VAV2 VAV3

Link: http://www.hmdb.ca/metabolites/HMDB07239
